lower leg muscle
Mus musculus, Alliance of Genome Resources curated wild-type expression

Identifier: EMAPA:19318
Parent terms: is a leg muscle; part of lower leg
Child terms with annotated genes: extensor digitorum longus (40); plantaris (33); triceps surae muscle (295)
Aspect: anatomical structure

Genes expressed here (9):
- Hmcn1 (hemicentin 1): (TS27, immunohistochemistry) PMID:34504132
- P4ha1 (procollagen-proline, 2-oxoglutarate 4-dioxygenase (proline 4-hydroxylase), alpha 1 polypeptide): (TS28, RT-PCR) PMID:41999892; (TS27, RT-PCR) PMID:41999892
- Ptch1 (patched 1): (TS24, knock-in reporter) PMID:21683695
- Plpp7 (phospholipid phosphatase 7 (inactive)): (TS28, RT-PCR) PMID:33514739
- P4ha3 (procollagen-proline, 2-oxoglutarate 4-dioxygenase (proline 4-hydroxylase), alpha polypeptide III): (TS28, RT-PCR) PMID:41999892; (TS27, RT-PCR) PMID:41999892
- P4ha2 (procollagen-proline, 2-oxoglutarate 4-dioxygenase (proline 4-hydroxylase), alpha II polypeptide): (TS28, RT-PCR) PMID:41999892; (TS27, RT-PCR) PMID:41999892
- Hmcn2 (hemicentin 2): (TS27, immunohistochemistry) PMID:34504132; (TS28, immunohistochemistry) PMID:34504132
- Tnni2 (troponin I, skeletal, fast 2): (TS26, RNA in situ) PMID:16124007
- Tnnt3 (troponin T3, skeletal, fast): (TS28, knock-in reporter) PMID:23775847

Further genes annotated to more specific terms (300):
Krt8, Creb1, Cdk8, Med26, Popdc3, Popdc2, Ppargc1b, Vma21, Bc1, Med24, Tnnc2, Ppard, Cs, Golga2, Hdac4, Cidea, Hspg2, Tmod4, Myl2, Ankrd1, Slc25a5, Ankrd2, Myh2, Pdlim7, Lamc1,
Myh6, Cox5a, Chrna1, Pfkfb1, Pvalb, Myh1, Vgll3, Myom2, Yipf7, Myl4, Pitx2, Jup, Hif1an, Mipep, Mstn, Ndufa9, Actn2, Aldoa, Lmnb1, Stx1b, Myh8, Rock2, Ctnnb1, Rspo3, Mef2c,
mt-Co1, Myf6, Med29, Hacd2, Med27, Hbs1l, Nr3c1, Yif1b, Prkar2a, Camk2g, Celf2, Crkl, Popdc1, Mir1a-1, Tfb2m, Emilin3, Ucp2, Uqcrc1, Tpm2, Rps9, Acadm, Rbp1, Mylpf, Mymx, Myod1,
Six1, Ano1, Nefh, Lemd2, Atp5f1b, Ctnna1, Igf1r, Esr1, Col28a1, Tmod1, Tnnc1, Arglu1, Aimp1, Krt18, Med30, Med31, Cycs, Tmod3, Esrra, Pdzrn3, Yif1a, Med6, Hacd3, Prox1, Naca,
Panx3, Myh3, Fgfrl1, Ucp3, Egr3, Mrln, Sox6, Ptgr1, Ldha, Chrnb1, Med15, Sv2a, Deptor, Ulk1, Syne1, Spock1, Dmd, Sirt5, Mir206, Cdkn1a, Foxo4, Med13, Chrnd, Tfb1m, Nes,
Clcn1, Hadhb, Myf5, Rbpms2, Acsl1, Foxj3, Ckmt2, Cdon, Mybpc2, Acadl, Myl6, Myoz1, Mybpc1, Scpep1, Trim54, Slc2a4, Abcc9, Perm1, Med21, Med1, Myom3, Tpm1, Itga7, Myl3, Mfn2,
Mfn1, Crk, Nefm, Pax7, Rps6, Med7, Stac3, Lmna, Dll1, Myoz2, Nid2, Ckb, Tnni1, Chrne, Ppp3ca, Eno3, Igf2bp2, Synpo2l, Vcp, Med10, Mir486, Sln, Ldb3, Prkaca, Myh7b,
Ash1l, Sqstm1, mt-Nd2, Mir208b, Kirrel1, Synm, Foxk1, Smtnl1, Krt19, Map1lc3b, Mymk, Mbnl1, Cfap276, Igf2bp1, Wnt4, Camk2b, Ppp3cc, Hk2, Eno1, Hif1a, Ppp3cb, Med16, Celf1, Rbp7, Hacd1,
Wfikkn1, Zfp106, Ryr3, Ttn, Slk, Rb1, Sync, Myom1, Fgf18, Myl7, Rps6kb1, Acta1, Alkbh1, Tnni3, Fis1, P2ry6, Atp2a2, Mapk3, Myh7, Atp2a1, Trim72, Tnnt2, Med4, Ckm, Ccng2,
Prkar1a, Mir30a, Myl1, Zfp219, Rtn4, Med22, Med28, Mbnl2, Akt1, Ppargc1a, Unc45b, Sun2, Pdk3, Rock1, Ankk1, Tfam, Clasp1, Cav3, Med8, Nuak1, Atp5f1a, Neb, Gadd45a, Musk, Vcl,
Gnl3, Mir30c-1, Tcf19, Myog, Ppara, Aldh1a1, Stim1, Ddit4l, Rcan1, Mylk3, Mir30b, Csrp3, Cox4i1, Chrng, Nfatc1, Mapk1, 2310065F04Rik, Nfix, Ccnc, Gys1, Mir499, Myh4, Slc25a4, Yipf5, Cdkn1b,
Panx1, Ryr1, Mrps16, Cacnb1, Cacna2d1, Pelo, Cdkn1c, Ube4b, Mb, Rbpms, Klhl41, Tnnt1, Mettl21c, Vim, Cox4i2, Des, Mki67, Nrip1, Med12, Stx1a, Pappa, Myo18b, Med23, Mir30c-2, Ascl2
